# PMC6938365-pone.0226733.s019.txt--Day3 Down 2SD

Organism: Homo sapiens
Source: Enrichr library Rummagene signatures
Set type: gene sets mined from supplementary tables of open-access papers
Resource: https://rummagene.com/

Labelled down (146):
TUT1, ADCY8, MICOS10-NBL1, CDH8, FST, PTGDS, NHLH1, SORL1, GDF10, ARHGEF3, KIRREL3, LRIG1, MRO, RNF32, PLSCR1, HPCA, KLHL14, CARTPT, GPC3, AP1S2, FAM43A, MTMR12, TUBA4A, GABRD, RASD2,
GREM1, PLEKHG3, NBL1, PLCH1, ARG1, ANKRD27, ROBO3, FRZB, ITGA11, PPP1R1B, KLHL4, PIP5K1B, C1QL3, BCL6, CDH11, B3GAT2, AJAP1, MTUS2, ITPR1, GZMM, SLC6A1, TPD52L1, RNF182, MSRB3, SMARCA2,
TNXB, CSGALNACT2, KDM7A, LRRTM1, EXTL1, ADRA1D, NR4A3, GRB14, ETV1, CDKN1C, SLC4A11, DPYD, ICAM5, NECTIN1, SLC2A13, CDC42EP4, MTHFD1L, SLC66A2, COL25A1, CDC42EP3, WNT4, CALB1, WNT9A, HNRNPM, FMNL1,
ZBTB34, NTF3, LINGO2, NRIP1, PDYN, PHKB, CRIM1, SIDT1, FGFBP3, PTPRN2, CPNE6, ADAM11, ARRDC2, KHDRBS2, CALY, CCDC85C, GABRA5, DACT2, PKIB, JUN, DAPK1, AGT, TFRC, VSNL1, FAT1,
SNTG2, SLC35F4, PTPRD, MEOX2, SPARCL1, EXPH5, NOG, TSPYL2, TNXA, IGSF11, SLC22A3, CYP46A1, RALYL, EFNB3, ADK, MINDY3, IL6R, PLCH2, PLK5, GPR37, FXYD7, NTM, RREB1, CDH13, TAFA1,
IQGAP2, CDH12, LIN7B, RASD1, PWWP3B, RAB26, CTH, EPHA5, BOC, NTNG1, WIF1, EFTUD2, SCN4B, OSBPL3, TBC1D8B, B3GALT5, CRTAC1, MAL2, CPNE4, HOMER1, ALCAM

Study: PMC6938365
